# GOBP_POSITIVE_REGULATION_OF_PHOSPHOLIPASE_C_PROTEIN_KINASE_C_SIGNAL_TRANSDUCTION

Organism: Homo sapiens
Source: MSigDB 2026.2.Hs, GO biological process

positive regulation of phospholipase C/protein kinase C signal transduction

Members (6):
ABL1, ARHGAP6, CCL19, CCL21, CCR7, PTGER1

Exact source: GO:0141214
